ligase activity
Candidozyma auris, Gene Ontology annotations

Catalysis of the joining of two molecules, or two groups within a single molecule, using the energy from the hydrolysis of ATP, a similar triphosphate, or a pH gradient.

Identifier: GO:0016874
Synonyms: synthetase activity
Parent terms: is a catalytic activity
Child terms with annotated genes: ligase activity, forming carbon-oxygen bonds (69); ligase activity, forming carbon-sulfur bonds (15); ligase activity, forming carbon-nitrogen bonds (52); ligase activity, forming carbon-carbon bonds (2); ligase activity, forming phosphoric ester bonds (6); proton-transporting ATP synthase activity, rotational mechanism (7)
Aspect: molecular function
Evidence codes: IEA electronic annotation

Genes annotated directly: enables, IEA (10):
- B9J08_001999
- CJI97_002190
- B9J08_005082
- CJI97_005543
- CJI97_005284
- CJI97_003798
- CJI97_005167
- CJI97_002001
- CJI97_005081
- CJI97_001038

Further genes annotated to more specific terms (139):
- B9J08_000200
- B9J08_000242
- B9J08_000356
- B9J08_000392
- B9J08_000515
- B9J08_000522
- B9J08_000588
- B9J08_000788
- B9J08_000858
- B9J08_000975
- B9J08_001049
- B9J08_001095
- B9J08_001122
- B9J08_001156
- B9J08_001413
- B9J08_001606
- B9J08_001624
- B9J08_001625
- B9J08_001654
- B9J08_001765
- B9J08_001797
- B9J08_001878
- B9J08_002078
- B9J08_002113
- B9J08_002115
- B9J08_002116
- B9J08_002340
- B9J08_002390
- B9J08_002651
- B9J08_002677
- B9J08_002763
- B9J08_002778
- B9J08_002826
- B9J08_002845
- B9J08_003256
- B9J08_003290
- B9J08_003330
- B9J08_003501
- B9J08_003664
- B9J08_003708
- B9J08_003724
- B9J08_003918
- B9J08_003934
- B9J08_004016
- B9J08_004145
- B9J08_004297
- B9J08_004400
- B9J08_004730
- B9J08_004867
- B9J08_004993
- B9J08_005057
- B9J08_005131
- B9J08_005460
- CJI97_000027
- CJI97_000118
- CJI97_000203
- CJI97_000356
- CJI97_000437
- CJI97_000496
- CJI97_000517
- CJI97_000524
- CJI97_000590
- CJI97_000687
- CJI97_000789
- CJI97_000922
- CJI97_000994
- CJI97_001069
- CJI97_001191
- CJI97_001311
- CJI97_001356
- CJI97_001430
- CJI97_001450
- CJI97_001484
- CJI97_001511
- CJI97_001656
- CJI97_001685
- CJI97_001686
- CJI97_001704
- CJI97_001705
- CJI97_001746
- CJI97_001934
- CJI97_001973
- CJI97_002047
- CJI97_002160
- CJI97_002182
- CJI97_002304
- CJI97_002306
- CJI97_002307
- CJI97_002426
- CJI97_002458
- CJI97_002539
- CJI97_002704
- CJI97_002730
- CJI97_002803
- CJI97_002833
- CJI97_002881
- CJI97_002901
- CJI97_003065
- CJI97_003080
- CJI97_003331
- CJI97_003365
- CJI97_003405
- CJI97_003440
- CJI97_003461
- CJI97_003575
- CJI97_003582
- CJI97_003739
- CJI97_003782
- CJI97_003883
- CJI97_003938
- CJI97_004007
- CJI97_004018
- CJI97_004025
- CJI97_004088
- CJI97_004103
- CJI97_004163
- CJI97_004208
- CJI97_004290
- CJI97_004359
- CJI97_004360
- CJI97_004456
- CJI97_004463
- CJI97_004562
- CJI97_004570
- CJI97_004584
- CJI97_004585
- CJI97_004721
- CJI97_004794
- CJI97_004805
- CJI97_004891
- CJI97_004944
- CJI97_005056
- CJI97_005076
- CJI97_005141
- CJI97_005146
- CJI97_005207
- CJI97_005320
- CJI97_005432
- CJI97_005609
